transient Purkinje cell clusters
Homo sapiens, Harmonizome dataset Allen Brain Atlas Prenatal Human Brain Tissue Gene Expression Profiles

Set type: tissue
Association: gene-tissue associations by differential expression of gene across tissues
Measurement: gene expression by microarray

High expression (1637):
MS4A8, FGF19, HES2, MRPL27, BFSP2, MANEAL, CCDC140, UBAP1, OVOL1, DYRK3, CYP26C1, TRPC3, EPS8L2, BIK, TXNDC11, CPLX4, TAF4B, CCDC107, TTC31, ITPKA, PRKAG1, OR2L3, STYX, IMMP2L, GALNT15,
ARRDC2, OR2L2, AKAP7, BMAL1, SNHG29, LOC728175, MTERF2, PMS2P1, TMEM134, MRPS25, LVRN, HEXIM2, RTL10, TMEM255B, LRRC15, PTF1A, UBE2E2, RAB33B, METTL24, ETFB, SUGCT, GPR160, BNIP1, LOC100131289, BTBD8,
JTB, CA8, SNRNP40, TMED3, STX11, NHEJ1, SLC1A6, RNF166, MAIP1, GNPNAT1, CALHM6, EPHX4, ADCK2, ATG101, KLB, LYSMD4, FRA10AC1, KCNIP4, ZNF2, N4BP3, TMEM101, PIP5K1B, LINGO3, RNF121, C11orf71,
PMS2P4, ATP5MJ, TESMIN, KIF25, TRANK1, DPRX, KIFC2, ACTR3C, HCAR3, TMEM208, LOC643797, GNA14, BNIPL, PDCD4-AS1, MKRN2, NPB, MRPS24, RABL3, EBF3, TENT2, PTPRE, RORA, ESRRB, MBLAC2, ZRANB3,
ANO1, HACL2, EXOSC4, FAU, SCMH1, GPR107, CDS1, PRMT8, CFTR, STEAP2, TTLL11, ESR2, CNTNAP4, SLC39A10, TMEM263, ITPR1, MSANTD2, MREG, FRMD5, RHEBL1, FAM219B, TFEB, SCAMP1-AS1, ZDHHC6, GOSR2,
GATB, PIN4, LOC729859, VMP1, TIMP4, SP4, UNC119, MPHOSPH6, FGF9, MYLK, DNLZ, C1QTNF3, FGF5, CHST11, LINC00593, KGD4, RSBN1L, LHX1, LOC100132005, POSTN, ENPP5, OSGEPL1, CPLX2, PMS2P2, PCP2,
TRMT10A, ARHGEF33, POU2AF3, TRAF5, BTBD2, MAEL, TPK1, LINC00312, LINC01547, WNT16, MRPL46, C15orf40, SEC22C, PHB1, PCGF1, WDR13, PLPP2, FGL2, PCP4, FMC1, NHLRC1, EDEM1, CRYBG2, LMCD1, TIMCCP1,
IFRD2, SDR16C5, ADGRL2, LCAT, SCUBE2, LINC01558, ABCA17P, HHIP, SELENOS, PTGER3, LYRM4, AP1S2, NDUFA5, IL17RB, HS3ST2, FIS1, LOC100129781, SDC1, ISCA1, LINC02716, TEN1, AUP1, PFDN4, TRMT6, ASCL2,
MARS2, RHOQP3, KBTBD4, ACOT2, VCAN, FHL5, OR2A12, TSLIG1, DHH, EGLN2, C12orf75, LOC401098, VPS25, SIPA1, NECAB3, UNC5C, CFAP68, ZNF391, TRAPPC2B, LSM7, LTK, NAT14, ASMT, MYO15A, LSM11,
COX10, RNF11, CTNNA3, UBE2D1, RGMB, TRIB3, ERO1A, ARPP19, LOC728485, SKOR1, MDGA1, LOC731157, KRTAP5-5, TMEM160, TRAPPC5, ATP6V1F, PTPRJ, PKDCC, AP4S1, SAMD8, H2AC25, PHF1, ADARB1, DYNLRB1, RASAL3,
TJP2, DTX2P1-UPK3BP1-PMS2P11, PHF23, SLC2A7, HPGD, SYCE3, REL, GRID2, RBX1, PRDM13, SLC25A21-AS1, HCP5, DELEC1, SWSAP1, CD40, C12orf42, ATP12A, FAM89B, PCSK2, COL6A5, ACKR2, NDUFB6, TXNDC15, EBF1, CAPN14,
GRM6, LINC00339, ZNF205-AS1, IL2RB, TMCO1, KLK8, POTEF, CARS2, ASPRV1, PAQR4, SH2D3A, PSTK, ZNF527, NRDE2, WBP1, TSPEAR-AS2, ATP6V1E2, DCUN1D2, XBP1, LAMTOR5, C9, HAR1A, LURAP1L, NUP42, MRPS22,
NDUFB7, SLC4A7, LPIN1, SLC2A3, ARL16, VPS29, PROCA1, PLA2G12A, LINC00515, SF3B5, TMEM125, LPAR2, CEACAM7, MAD2L2, ST6GALNAC6, SNX16, MACIR, ETHE1, SMIM29, SLITRK2, PRSS2, PPOX, TP53AIP1, FAM53C, CALB1,
CCDC102B, MTUS1, CD83, LOC613038, PMS2P10, RBMS1, SPAG7, HAS2, ZNF823, ESRP1, MRPL32, BIVM, LINC00926, ANO4, CHRNB1, METTL16, CDPF1, LINC01588, PTGER1, ZBED8, TYW5, PNOC, KRABD4, GPAM, ZNF582,
COQ5, DDT, JDP2, HAX1, SLC16A11, ZDHHC1, LINC00545, CA4, TMCO6, ATP8B4, MPO, PDE11A, CD59, FAM209B, MST1P2, MTCP1, PDE8A, JADE1, DHX58, DNAJC19, NR6A1, BACH1, CNEP1R1, WNT10A, BTNL8,
DGKH, SLURP1, FGD2, FAM78B, LEAP2, MCC, AP1S3, SPINK2, LIN37, TSKS, PCNX3, GFPT2, AIPL1, RDH5, CYP7A1, TNFSF4, DNAH14, ASGR1, SH3RF1, PABIR1, TMEM250, PGCKA1, NCBP2AS2, MC5R, VPS72,
DEDD2, ZNF627, FITM2, TMA7, ABHD10, KCNJ1, DRG1, CHMP2B, RANBP10, UBASH3B, GYG1, ZNF776, BAALC-AS2, NFKBIA, SLC35H1, BOK, PRRG3, ZNF618, TEX261, ZNF133, PET100, NIPAL1, GPC3, FZD10, SLC9D1,
MST1, NDNF, LOC100129138, FAM209A, PTX4, LRRN3, EIPR1, KLHDC3, STX8, SIPA1L3, FAM8A1, LOC100289026, MRPS23, KRTAP8-1, LGR4, HSPB9, PLAC9, ANKMY1, RAPGEF6, CRTAM, LAMTOR1, CPNE8, KCNK1, GRIK1, PRDX3,
KAZALD1, NSMCE2, SLC5A8, CLCNKB, FAM168B, ELOB, GABRA6, LOC401913, NAA38, MT4, RNF185, PSMA6, SLC6A16, STK35, ERCC8, FBXW12, CNPY1, ATP23, UBXN2B, HAS1, TRMT1, PDK1, PRXL2C, CSRP3, GCKR,
COG7, LTAP1, LRRC38, NUDT2, POLR2F, TEX30, AURKAIP1, MPV17L, DEGS2, ARMC10P1, LOC644450, SRPK1, CADPS2, SELENOK, ARMC10, TACR2, EMC6, GET4, MRPL54, MEX3C, LCLAT1, SEMA3D, FBXL5, LOC100272217, TMEM9,
ZNF501, IRF6, PM20D2, SPACA5, COG6, RNF7, PCED1A, MOB4, ASB11, LRRC36, STARD10, HES5, LRRC3B, ASB8, LYPD1, LOC389895, COMTD1, HHLA2, AFAP1-AS1, UBAC1, FAM204A, ZNF799, RAB30, COL24A1, TGFA,
GEMIN7, TEX14, C19orf47, CCDC126, NAA20, HIPK4, RAB40AL, PGM5-AS1, MGRN1, MYBBP1A, TCHP, RPLP1, ZNF410, CBLN1, SP5, RYK, SPON2, LOC554206, GPR39, CA9, ZNF519, TCP10L3, SLED1, CYB561A3, RAB3D,
LINC00310, SLC50A1, ELOVL3, ZBTB8OSP1, TMPRSS15, ATP5MF, SLC17A5, DEMA1, LOC391722, GRB14, TFDP1, THSD7A, TIMCC, PPP1R26, ARMCX6, TRIAP1, SLC52A2, CCNQ, RPS5, SLC39A9, FLJ32154, DCTD, PSMG3-AS1, LINC00324, RUBCNL,
GLYATL1, RPSAP52, DOLPP1, DCTN5, PLD5, TMED1, SFI1, VKORC1, LOC100287869, LINC00029, C20orf204, HOMER3, PSMG1, ZDHHC16, HIF3A, GIPC1, ESRRA, INTS7, BCL7C, TMED9, STMND1, ZMAT5, RLIG1, EDEM2, VAMP4,
SYNGR4, MBTPS1, UPP1, LOC441268, MSX2, ITIH3, SYTL2, PRL, RNF181, C17orf58, GNAT1, MED9, F2RL1, STARD3NL, MAPK14, S100A14, CCSER2, ARG1, MEA1, ZNF235, LINC03042, ALDH1A3, DR1, C18orf32, PTPN20,
ROMO1, SBF2, ALKBH7, HEMK1, CLDN6, CORIN, CDYL2, ELMOD3, RCAN2, THAP2, PFKFB1, ATF7IP2, PCDHAC2, SPOCK3, STAP1, LGALS7, COA6, PKDREJ, ZUP1, SELENOW, GCNT2, CEPT1, TEF, VAV3, RWDD3,
TAF6L, LOC730101, RNF8, SERF1A, COCH, PPP3CA-DT, BCL2L13, ABCC12, LAIR1, AFMID, GLYATL1P2, PSMB4, OXGR1, CLEC9A, SEC14L1, BARHL1, ANGPTL5, ZNF812P, LOC100287728, SUDS3, RERG, CARINH, RAX, GGT2P, RASSF2,
LOC100287852, AGMO, NRN1L, KIRREL2, OLFM2, AIP, DIS3L, MST1L, LBX1-AS1, SNAP29, EFNA3, TSPYL5, POP5, UFM1, DCAF8, XKR8, TMSB15B, SLC27A5, PAX2, PPP1R16B, MCF2L2, CFAP298, GNL1, LOC100130938, HCG4,
ZNF304, RPSAP15, TTC7A, CAV2, STAT4, PEF1, SERTAD4-AS1, RGS17, FLCN, LGR6, NT5C3B, TMEM69, LOC100287430, GDF10, NDUFA11, PRSS3P2, UBE2J2, PDE1B, SRSF12, GJC3, DUSP2, RIMS3, TXN2, SLC12A4, STEAP1,
PMEL, GFOD2, AMBP, C8orf33, SCN4B, CIDEC, PLA2G4A, MSX2P1, LINC01106, BBS7, XYLT2, SMIM8, CLDN4, PMS2P5, CDKL4, NOL12, C1orf174, C22orf39, TMEM222, PAX3, AQP3, ING3, BLK, LETR1, STK40,
CPPED1, CDK9, TXNRD3, AHRR, LOC100132831, GNPDA2, ARF5, NLRC4, PCID2, GUCA1A, IRAK2, RHOU, AWAT2, SNAPIN, CBLC, ADPRS, TPGS1, CDKL3, FLG2, S100A2, DNAJB2, PEX5, IDI1, SSU72, COX7A2L,
LOC441204, CYB5A, CLEC1B, VSTM4, KBTBD3, THAP3, XTBD1, LINC00938, MAPK13, OXNAD1, YWHAE, DAB1, ATL2, BBS10, FGL1, SMYD5, TMCC3, GFI1B, SLC19A1, GJB7, IFT43, CLDN12, BMP5, C15orf61, TTC4,
TMEM138, MRPL13, TMEM81, GJA3, PRSS3, ANO10, TTC9C, WSB2, CS, MRPS18A, PFDN5, PPP1R8, DEFB103B, FADD, CDH19, HDX, LGALS7B, DUOXA2, RARS2, KCNS2, NOXO1, KRTAP4-4, MED29, CD33, TBPL1,
SETD4, BHMT, CYP1A1, RPEL1, HCCS, C4orf50, FABP1, VESTAR, ORMDL1, WHAMMP3, RGS9BP, STK32A, PHLDA2, MEIOB, BMPR1B, PCDHGA5, PLEKHJ1, PTH1R, TMEM242, MRPL36, PCK1, AIFM3, AQP11, IQCB1, SPTY2D1,
PRKG1, FUT8, CEBPA, NFKBID, YWHAH-AS1, RNF14, NFKBIL1, C19orf12, LUZP1, ARL4A, RIC8B, HYAL2, SLC30A5, KLHL5, NUPR2, NUP93, PTCD2, BMP2, ATF3, BEST2, CHLSN, KCNJ14, TPTE, CLUL1, ATG12,
MAPKAP1, ALG10, TRIM38, STK11, UQCC6, COX7A1, DIPK2A, GLS2, NTAN1, PIP4P1, PEX16, AGBL5, MYL3, YTHDF3, FREM2, ASCL4, B4GALT2, ZNF709, FAM174A, CFAP53, DHX32, TTL, PDCD10, MIGA1, EEF1A1P12,
TEFM, SS18L1, TARBP2, FOXP2, MYH15, KCNK4, THEMIS2, CDADC1, GALR1, MRPS31, TMEM235, NFE2L3, FASTKD2, AQP10, OGFOD2, CNOT9, ARV1, PHF5A, C1orf54, LINC00615, TRAM1L1, UTP4, LOC90834, CEP295, MGC16142,
ATP6V1G2, ATP6V0B, PXDC1, SSR4, CIAO2B, RSRC1, YY2, ELP6, CTF1, CASP8, LRP11, TMEM183A, BUD31, FAM89A, CHRNB4, COX20, CTAGE10P, CCNJ, LRRC4C, PIK3R6, PRSS1, SLC37A2, SENP3, ADORA2A, MARCHF2,
PCOLCE, TMEM38A, WDR86-AS1, KCNK7, GALNT3, MRPS28, NUBP2, SPMIP4, TPST2, ST3GAL6, COL4A4, PTAFR, LUM, SHLD2, KRTAP4-5, QTGAL, HRH2, GHR, SLC6A2, IDNK, IL11RA, OR13C8, HLA-DRB3, RPSAP9, BMP8A,
ARHGAP29, PSMB1, IGFBP3, WFDC3, MZT1, ZKSCAN8P1, SLC31A2, UQCR10, SLC22A16, MOV10L1, SPMIP5, KCNN2, MEGF9, CTXN2, FIGN, ZFAND6, RADIL, TFAP2B, AP2S1, HFE, SSR3, FCGR3B, TSR3, TES, OAS2,
ZDHHC3, GPX7, FGD6, DPPA5, SLC66A1LP, ANTKMT, SOWAHD, SECTM1, BATF3, ZNFX1, DLK2, LOC729732, TMPPE, AMFR, HHIP-AS1, FAM153B, A4GALT, ALKAL1, ZNF442, CLP1, TUB, SLC35B2, ZCCHC8, CHMP6, OR4M1,
SPHK1, UQCRHP2, ELMO1, MGAT4A, CEBPG, LINC01140, NSG1, PTGES, UQCR11, ABHD17AP3, S100A6, TXNDC16, ZNF222, LINC00421, IFT20, CNTD1, UBE2F, RNF111, EPB41L4B, MIER1, ZNF45, TMEM126B, RORB, TYRO3, GDAP1L1,
ZNF596, VPS45, HCP5B, MRPL20, MBIP, SIDT2, BABAM1, ZNF782, PEX11G, NOL3, LINS1, SNX18, NTRK1, PRKG2, ESRRG, COMMD8, WDR45B, LOC253842, ECHDC1, PRMT7, SRRM3, MTFMT, ARHGAP23, SERF2, HLA-DPB2,
KITLG, HNRNPH2, ZNF750, SNX4, NKX2-1, SLC25A24, SCX, FUBP3, SEC16B, CPNE9, FEZ2, HDHD5, PDLIM3, CROCCP2, BTBD3, ZNF165, ARSG, IL5RA, MICOS13, GEMIN8P4, TRAM2-AS1, EVPLL, MATK, CRCT1, PRMT2,
TUSC2, GLIPR2, POLR2M, QARS, PSEN2, NPHS1, CCZ1B, SNAPC5, MRAP2, DUSP26, UROD, TBC1D32, ZFAND1, ZNF691, LMO2, BRF2, MRPL23, OR3A1, MYCNOS, CLDN7, HSD17B11, UROS, TNFSF14, GFER, COX7B,
PARD6A, PPP4C, PREB, OR10R2, NFE2L3P2, MIR663AHG, UCK1, ZNF491, CRK, CATSPERG, POLR3B, ADRB2, TOP6BL, ZNF541, IPMK, RPLP0P2, LGALS8-AS1, KLHL3, COX6A1, CERS4, MYNN, SPINT2, ANKRD16, TOMM6, MID2,
BRK1, ETV4, SOST, CTHRC1, HSBP1, TMEM9B, MRPL15, MACROD1, COA1, LRIT1, NOSIP, FGF20, LIPT2, PLPP1, IL1RAP, ESYT3, MARCHF8, DNAJB5, SLC27A2, WASF3, CCDC89, PSENEN, ARPC4, PTGDR, SMAD6,
THOC6, SLC2A4RG, MYF6, C3orf22, SLC39A13, EMP1, WDR25, ECSIT, ZNF271P, CCZ1, ABHD17AP4, ACAP1, MED31, HPD, FXYD2, ZNF516, SEC62, FASTKD5, EZH1, TCP10L, RMP64, GPAT4, WNT7B, SEPTIN4, PCDH17,
ZNF800, TMEM60, NMUR1, GAD2, C4orf36, GOLGA7, LOC100132062, RTCA, PRRT3, SPDYE3, PDZD11, TSLIG3C, NLRP14, CSF2RB, TAF11, SYS1, IRF5, YIF1A, RNF41, TBC1D4, SLC60A2, YRDC, SNRNP25, BTBD6, ASB12,
PKIA, PARD3B, KRTAP20-3, CENPBD2P, PSD4, CIDECP1, EEIG1, VGLL3, FAM151B, RPS6KA4, F12, BLVRB, LOC442517, ERP29, ZFAND4, CYSTM1, SMCO4, S1PR2, BBS5, TMPRSS3, C8orf44, VCF1, CALML5, UBFD1, EVA1C,
PALS2, POLR2K, ZNF786, PRORSD1P, IPO11, OVOS1P, MACROH2A2, CGRRF1, HEPH, HRH1, ZNF470, ZNF502, KCTD1, UBA3, WTIP, LTBP2, NUDT16L1, PLCXD2, NEIL2, FST, PYDC1, SDHAF1, MTLN, KCNK17, CTNNB1,
CHST7, SMIM11, LOC100288798, CCDC80, DHRS9, S100A7, DNM2, PFN2, COMMD7, MYB, LRRC3, MUC16, SEC22A, NRSN1, AMDHD1, PVALB, SNHG10, FBXO36, EOLA1, METRN, GLUL, TXNDC9, TM2D3, CYC1, MRO,
FAH, ADNP2, DUSP12, KCNMB2, LOC124685, SPEF2, SLC22A4, PIGY, SNHG7, RIPK2, GRIK4, CLASP2, C9orf72, ABHD17A, ORC3, EXOC6, SLC35A4, NDUFA2, TMEM165, SMIM19, MDFI, FASTK, TIMM17B, GTPBP10, ZFAND2A,
NANOS3, RASSF1, ATP5F1A, SLC35A1, SYCE1, DAPK1, CCDC85C, TMEM126A, LMTK2, ZKSCAN8, SNN, PPM1H, TIMM13, BANK1, RHOV, AOPEP, TRIB1, FMO5, CHCHD4, SLC71A2, UNC93B1, HLA-DRA, LIN7C, MTRF1, SPRING1,
TNFSF15, GLCE, ADAP1, PRADC1, SLC41A2, LINC00937, SYAP1, TIPE3, C11orf65, HLA-DMA, ABHD18, CHD6, CYP2U1, NR0B2, CRYBB3, HOXB5, FAM201B, CNIH1, HSPA12A, PTPRM, MKRN3, LBH, RBAK, DNAJC14, TNNC2,
CEP112, CNPPD1, MAB21L1, UBXN4, RPS2, OR2L8, GPR68, SBSN, ZNF302, AREL1, SBSPON, IFI27L1, MRPS12, TMEM121, KLHL31, HDGFL3, ZNF385D, PGM5, CYP39A1, ZNF22, ARMC12, EYA2, MGMT, COPS2, FFAR2,
PGBD5, BAK1, AKT1S1, LOC401805, PRPH, AGPAT2, BORCS6, SEPHS2, HLA-DPA1, ZNF407, RTP2, FAM43A, EMB, PYCARD, SDR42E1, C14orf119, HS3ST3A1, POLR2H, C16orf95, LOC644006, PCDHGB5, TMEM203, PSMC2, SERTAD3, RPS3,
OOEP, POLR1C, SRARP, FAM222A, AK9, AKAP19, TMEM218, SLC37A1, GPRC5C, TRIM27, RAB39A, TIMMDC1, PPA2, COPS9, ODF2L, ATOH7, SALL4, EHMT1, SLC25A29, FAT2, CXCR2, MPZL1, RNF34, ANKRD13A, YEATS2,
DCAF12, CLIC2, TMEM129, FAR2, PRRG4, ZNF236, NEXN, HAPLN2, TRPM6, RAG1, MRPL28, UNCX, CCDC148, GNG4, MMP23A, CREB3, MEI1, DNAJB4, LOC645769, DRP2, CPLX3, ZBTB3, TRAPPC3, ORAI3, FARS2,
PHYH, PRMT5, SLC38A12, SEC24B, UGCG, NDUFAF1, KCNIP1, SLC9A2, KRT222, AFM, EEF1E1, CFAP418, CDK10, NDUFA10, FAM78A, SOCS4, RPE, EN2, BAMBI, EIF4E3, CYLC2, MNX1-AS1, HSDL1, DYRK1A, PGAM2,
STPG4, OIP5-AS1, ANKLE2, COX16, TMEM184B, RPL23, RPL18AP3, TPRA1, IFNGR2, ZFYVE1, ENPP1, AIDA, PRKAA2, ZNF215, WDR49, GNG11, B3GLCT, CFD, SURF4, FANCG, USP45, CHCHD1, LOC642441, IRAK3, MRPL22,
H4C11, DYNC1LI1, MAPK10, HIPK3, PLCB3, NTSR2, ZNF790, RABIF, ACSL1, PWWP2A, MICU3, BFSP1, ETV2, CRELD1, ARHGAP22, CA11, ELOC, FUT1, SLC35F3, RPL32P3, FAM153A, TPRKB, PCK2, RC3H2, ABHD1,
CCDC87, ARHGAP6, COBLL1, TMEM38B, TLR4, CXCL2, CEP78, IFT46, PPT2, NR2F6, H2AJ, RLN1, SNX15, SHISA5, FOXRED1, TIAM1, CRACDL, TMEM63A, MANEA, LOC643201, CEL, RAB35, RNF145, USP44, SCUBE1,
AGTR1, NENF, ZNF784, POMC, SFMBT2, ARHGAP12, MCRIP1, CCDC42, RNF19B, KRT78, ACYP1, CD48, KMT5C, SMARCAL1, METTL2A, LOC389199, MRPL24, KCNK10, ATP5MG, SLC29A1, LMO1, POLB, PLXDC2, PPP2R3C, LOC647030,
MPDU1, KRT12, GTF3A, PIGC, YLPM1, SLC7A5P2, BMS1P4, COX5B, MDFIC, CDS2, TTC39A, TMEFF2, C3orf80, ZNF547, KCTD8, HACD4, MTERF3, RPL13AP3, IL1R1, APOBEC4, INKA2, TOMM5, GPR63, CCDC51, FLAD1,
LINC00588, TMEM229A, PWWP2B, SPOPL, ADAM15, INO80D, ZNF781, SIAH3, MAPKAPK5-AS1, MIA, TMEM267, ATG4A
